nuclear pore cytoplasmic filaments
Homo sapiens, miEAA, miRPathDB GO Cellular component mature

microRNAs (1):
hsa-miR-3124-3p
